negative T cell selection
Bos taurus, Gene Ontology annotations

The process of elimination of immature T cells which react strongly with self-antigens.

Identifier: GO:0043383
Synonyms: negative T lymphocyte selection; negative T-cell selection; negative T-lymphocyte selection
Parent terms: is a T cell selection
Child terms with annotated genes: negative thymic T cell selection (3)
Aspect: biological process
Evidence codes: ISS sequence or structural similarity

Genes annotated directly (1):
- THEMIS (thymocyte selection associated): involved in, ISS

Further genes annotated to more specific terms (3):
AIRE GLI3 SHH
